Organism: Homo sapiens
Source: Harmonizome
Biomolecular interactions between metabolites and proteins curated from experimental studies

## Niacinamide
Genes: BST1, NAMPT, NNMT, PNP, SIRT1, SIRT3

## Acetylphosphate
Genes: ACYP1

## 3-Oxopropanoate
Genes: ABAT, ALDH6A1

## 4-Hydroxymandelonitrile
Genes: GBA3

## D-Urobilinogen
A biladiene that has formula C33H42N4O6. (Chemical Entities of Biological Interest Ontology, CHEBI_4260)
Genes: GUSB

## Ureidopropionic acid
Genes: DPYS, UPB1

## Oxoadipic acid
Genes: AADAT, DHTKD1, DLD, DLST

## Phenylacetaldehyde
An aldehyde that consists of acetaldehyde bearing a methyl substituent; the parent member of the phenylacetaldehyde class of compounds. (Chemical Entities of Biological Interest Ontology, CHEBI_16424)
Genes: ALDH3A1, AOC3, MAOA, MAOB

## Dopaquinone
Genes: TYR

## Prunasin
A cyanogenic glycoside that has formula C14H17NO6. (Chemical Entities of Biological Interest Ontology, CHEBI_25150)
Genes: GBA3

## LTA4
Genes: ALOX5, LTA4H, LTC4S

## Linamarin
A beta-D-glucoside that has formula C10H17NO6. (Chemical Entities of Biological Interest Ontology, CHEBI_16441)
Genes: GBA3

## Stachyose
A tetrasaccharide consisting of sucrose having an alpha-D-galactosyl-(1->6)-alpha-D-galactosyl moiety attached at the 6-position of the glucose. (Chemical Entities of Biological Interest Ontology, CHEBI_17164)
Genes: GLA

## 20alpha-Hydroxycholesterol
Genes: CYP11A1, CYP17A1

## N-Methyltryptamine
A tryptamine alkaloid that has formula C11H14N2. (Chemical Entities of Biological Interest Ontology, CHEBI_28136)
Genes: INMT

## Norcodeine
Genes: CYP3A4

## Isofucosterol
Genes: DHCR24, DHCR7

## Hydroxypropionic acid
Genes: HIBCH

## L-Metanephrine
Genes: COMT, MAOA, MAOB

## Phenylpyruvic acid
Genes: AMH, GOT1, GOT2, HPD, IL4I1, TAT

## 5-Aminoimidazole ribonucleotide
Genes: GART, PAICS

## TXA2
Genes: TBXAS1

## Adrenosterone
A 3-hydroxy steroid that has formula C19H24O3. (Chemical Entities of Biological Interest Ontology, CHEBI_2495)
Genes: HSD11B1

## PGD2
Genes: AKR1C3, HPGDS, PTGDS

## 2-Hydroxy-2-phenylacetonitrile
Genes: GBA3

## Indoleacetic acid
Genes: ALDH1B1, ALDH2, ALDH3A2, ALDH7A1, ALDH9A1

## 7-Dehydro-desmosterol
Genes: DHCR24

## Hypotaurine
An aminosulfinic acid comprising ethylamine having the sulfo group at the 2-position. (Chemical Entities of Biological Interest Ontology, CHEBI_16668)
Genes: ADO, CSAD, FMO1, FMO3, GAD1, GAD2

## 1-Alkyl-2-acylglycerophosphoethanolamine
Genes: CEPT1, PEDS1-UBE2V1, SELENOI

## Deoxyribose 5-phosphate
Genes: DERA, PGM2, RBKS


Collection: MW Enzyme Metabolite Associations
